GO term: regulation of chromatin organization
Species: Homo sapiens
Database: Gene Ontology annotations
Description: Any process that modulates the frequency, rate or extent of chromatin organization.
Identifier: GO:1902275
Synonyms: regulation of chromatin organisation; regulation of establishment or maintenance of chromatin architecture
Parent terms: is a regulation of cellular component organization
Regulates: regulates chromatin organization
Child terms with annotated genes: regulation of heterochromatin organization (16); negative regulation of chromatin organization (13); positive regulation of chromatin organization (3)
Aspect: biological process
Evidence codes: IBA biological aspect of ancestor; IDA direct assay; IEA electronic annotation; IMP mutant phenotype; ISS sequence or structural similarity; NAS non-traceable author statement

Genes annotated directly (14):
- CABIN1 (calcineurin binding protein 1): involved in, NAS PMID:30082790
- HIRA (histone cell cycle regulator): involved in, NAS PMID:30082790
- HNRNPU (heterogeneous nuclear ribonucleoprotein U): involved in, IMP PMID:28622508
- LSM11 (LSM11, U7 small nuclear RNA associated): involved in, IMP PMID:33230297
- MBD3L2 (methyl-CpG binding domain protein 3 like 2): involved in, IDA PMID:15701600
- MKI67 (marker of proliferation Ki-67): involved in, ISS
- MLLT3 (MLLT3 super elongation complex subunit): involved in, IMP PMID:31776511
- SETD1A (SET domain containing 1A, histone lysine methyltransferase): involved in, IDA PMID:27141965
- SETD5 (SET domain containing 5): involved in, ISS; IEA
- SSRP1 (structure specific recognition protein 1): involved in, IDA PMID:27467129; IBA
- TLK1 (tousled like kinase 1): involved in, IEA
- TLK2 (tousled like kinase 2): involved in, IEA
- UBN1 (ubinuclein 1): involved in, NAS PMID:30082790
- UBN2 (ubinuclein 2): involved in, NAS PMID:30082790

Complexes and other annotated entities (2):
- HIR histone chaperone complex, UBN1 variant: involved in, NAS PMID:30082790
- HIR histone chaperone complex, UBN2 variant: involved in, NAS PMID:30082790

Further genes annotated to more specific terms (20):
ASB7 BAZ1A CDK1 CDK2 CFDP1 DNMT3L DYRK1A ELANE ERI1 ERI2 ERI3 KDM1A KMT2A L3MBTL3 PADI4 PHF2 PHF8 SAMD1 TAL1 TPR
